RalA downstream regulated genes
Homo sapiens, Harmonizome dataset WikiPathways Pathways 2024

Link: https://www.wikipathways.org/pathways/WP2290.html
Set type: pathway
Association: protein-pathway associations from curated pathways
Measurement: association by literature curation

Genes (12):
HRAS, KRAS, RALBP1, CDC42, NRAS, EXOC8, RAC3, RAC2, YBX3, RALA, RAC1, EXOC2
